hereditary spherocytosis type 4
Xenopus tropicalis, Alliance of Genome Resources disease annotations

A hereditary spherocytosis that has material basis in an autosomal dominant mutation of the SLC4A1 gene on chromosome 17q21.31.

Identifier: DOID:0110919
Synonyms: hereditary spherocytosis 4; HS4; SPH4; spherocytosis type 4
Parent terms: is a autosomal dominant disease; is a hereditary spherocytosis
Evidence codes: IEA electronic annotation

Associated genes (1):
- slc4a1 (solute carrier family 4 member 1 (Diego blood group)): implicated via orthology, IEA based on SLC4A1 (Hsa), Slc4a1 (Mmu)
